Organism: Homo sapiens
Source: Enrichr library Cancer Cell Line Encyclopedia
Set type: genes highly expressed in a cancer cell line relative to other lines
Resource: https://portals.broadinstitute.org/ccle/home

Genes (45):
- SH2D5 (SH2 domain containing 5)
- PTPN2 (protein tyrosine phosphatase non-receptor type 2)
- FAT2 (FAT atypical cadherin 2)
- MAGEB1 (MAGE family member B1)
- XDH (xanthine dehydrogenase)
- PICSAR (P38 inhibited cutaneous squamous cell carcinoma associated lincRNA)
- LOC100287765
- LPAR3 (lysophosphatidic acid receptor 3)
- RNASE7 (ribonuclease A family member 7)
- JADE2 (jade family PHD finger 2)
- CCN6 (cellular communication network factor 6)
- KCNS1 (potassium voltage-gated channel modifier subfamily S member 1)
- SOX15 (SRY-box transcription factor 15)
- HMGA2 (high mobility group AT-hook 2)
- RAD51B (RAD51 paralog B)
- PPP4R1 (protein phosphatase 4 regulatory subunit 1)
- NAT10 (N-acetyltransferase 10)
- CFAP251 (cilia and flagella associated protein 251)
- SLC37A2 (solute carrier family 37 member 2)
- TDRD5 (tudor domain containing 5)
- LOC100507086
- COL17A1 (collagen type XVII alpha 1 chain)
- MIR205 (microRNA 205)
- HIPK3 (homeodomain interacting protein kinase 3)
- USP14 (ubiquitin specific peptidase 14)
- LOC100507033
- CSTF3 (cleavage stimulation factor subunit 3)
- RAB12 (RAB12, member RAS oncogene family)
- LINC00470 (long independently transcribed non-coding RNA 470)
- TRIML2 (tripartite motif family like 2)
- LOC100506731
- ZSCAN12P1 (zinc finger and SCAN domain containing 12 pseudogene 1)
- FLJ37201 (tigger transposable element derived 2 pseudogene)
- CAPRIN1 (cell cycle associated protein 1)
- QSER1 (glutamine and serine rich 1)
- COX7B2 (cytochrome c oxidase subunit 7B2)
- WNT7A (Wnt family member 7A)
- LOC100506718
- PDHX (pyruvate dehydrogenase complex component X)
- FBXO3 (F-box protein 3)
- SNTN (sentan, cilia apical structure protein)
- KRABD1 (KRAB domain containing 1)
- POLM (DNA polymerase mu)
- TCP11L1 (t-complex 11 like 1)
- RNMT (RNA guanine-7 methyltransferase)

Gene list: YD15 SALIVARY GLAND
